Esophagus (part 6 of 6)
Homo sapiens, Enrichr library Jensen TISSUES

Set type: genes or proteins expressed in a tissue or cell type
Resource: http://tissues.jensenlab.org/

Genes, continued:
HSPA2, JMJD1C, SHROOM4, EHD3, TMEM252, I3L0A6, PTGES3L-AARSD1, ZNF774, FHL5, ATP5PD, VWA1, KRT6A, LOC728763, TMEM70, ILDR2, UBQLNL, ALKBH6, VCPIP1, DSTN, RAD21, FRK, HESX1, WWOX, KLC4, PTK2,
PRSS8, MIEF1, GALNT16, LINC02907, PDCD11, OGFRL1, BAIAP3, CDK11A, UQCRB
